# Pregnancy Complications

Organism: Rattus norvegicus
Source: Rat Genome Database disease ontology annotations
Further genes annotated only to more specific terms: 1076
Evidence codes: IAGP association of genotype and phenotype; IEP expression pattern; ISO sequence orthology

Conditions or pathological processes associated with pregnancy. They can occur during or after pregnancy, and range from minor discomforts to serious diseases that require medical interventions. They include diseases in pregnant females, and pregnancies in females with diseases.

Genes annotated directly (10):
- Clec4m (C-type lectin domain family 4 member M): susceptibility, IAGP PMID:22338216
- Epo (erythropoietin): ISO PMID:15502930
- Faah (fatty acid amide hydrolase): ISO from CTD PMID:16886060
- Hbb-b1 (hemoglobin, beta adult major chain): ISO PMID:23873403
- Hsd11b2 (hydroxysteroid 11-beta dehydrogenase 2): ISO from CTD PMID:11932298
- Jak2 (Janus kinase 2): ISO from CTD PMID:19636672
- Klrk1 (killer cell lectin like receptor K1): treatment, ISO PMID:28438315
- Ncoa2 (nuclear receptor coactivator 2): IEP PMID:20660062
- Nfkbia (NFKB inhibitor alpha): susceptibility, ISO PMID:25792174
- Serpine1 (serpin family E member 1): ISO PMID:10909993

Identifier: DOID:9004702
Synonyms: Pregnancy Complication; pregnancy disorder
Parent terms: is a Female Urogenital Diseases and Pregnancy Complications
Child terms with annotated genes: ectopic pregnancy (1); intrahepatic cholestasis of pregnancy (7); familial gestational hyperthyroidism (1); gestational diabetes (109); oligohydramnios (83); placenta disease (204); Obstetric Labor Complications (318); Pregnancy in Diabetics (22); Pregnancy-Induced Hypertension (173); Puerperal Disorders (9); Fetal Death (18); Fetal Diseases (346); Prolonged Pregnancy (1); Spontaneous Abortions (160); Morning Sickness (10); Nuchal Cord (8); Prenatal Injuries (72); Neoplastic Pregnancy Complications (18); Maternal Phenylketonuria (2); Perinatal Death (17); Cardiovascular Pregnancy Complications (4); Pregnancy Complications, Infectious (3); Diabetic Embryopathy (1)
